SNX16 (Homo sapiens): relations recorded in curated interaction databases

SNX16 interacts with ELAVL1 (BioGRID) [PMID 19322201]; KIF6 (IntAct/BioGRID) [PMID 26186194, 28514442, 33961781]; PALM (BioGRID) [PMID 33961781]; POTEF (BioGRID) [PMID 33961781]; TBC1D2B (BioGRID) [PMID 33961781]; VPS26B (IntAct/BioGRID) [PMID 26496610]; XPO1 (BioGRID) [PMID 26673895]; YEATS4 (IntAct/BioGRID) [PMID 26186194, 28514442, 33961781]; ZNF175 (BioGRID) [PMID 33961781]; ZNF767P (BioGRID) [PMID 33961781]; ZNF778 (BioGRID) [PMID 33961781].